Organism: Homo sapiens
Source: KEA3, The Kinase Library library
Content: substrates predicted from peptide-array kinase motifs

Predicted substrates (67):
- MCEMP1 (mast cell expressed membrane protein 1)
- PARD3 (par-3 family cell polarity regulator)
- BAP1 (BRCA1 associated deubiquitinase 1)
- VAV1 (vav guanine nucleotide exchange factor 1)
- DOK1 (docking protein 1)
- CEP43 (centrosomal protein 43)
- YEATS2 (YEATS domain containing 2)
- BCAR1 (BCAR1 scaffold protein, Cas family member)
- ABRAXAS2 (abraxas 2, BRISC complex subunit)
- STK4 (serine/threonine kinase 4)
- LPP (LIM domain containing preferred translocation partner in lipoma)
- ARID4B (AT-rich interaction domain 4B)
- SLC4A1 (solute carrier family 4 member 1 (Diego blood group))
- ABCC2 (ATP binding cassette subfamily C member 2)
- GCSAML (germinal center associated signaling and motility like)
- LCP2 (lymphocyte cytosolic protein 2)
- POLR1A (RNA polymerase I subunit A)
- DICER1 (dicer 1, ribonuclease III)
- SH3BP2 (SH3 domain binding protein 2)
- ARHGAP35 (Rho GTPase activating protein 35)
- DDX41 (DEAD-box helicase 41)
- PTK2B (protein tyrosine kinase 2 beta)
- STAP2 (signal transducing adaptor family member 2)
- LARP1 (La ribonucleoprotein 1, translational regulator)
- BCR (BCR activator of RhoGEF and GTPase)
- ZC3H18 (zinc finger CCCH-type containing 18)
- PLD1 (phospholipase D1)
- TMC5 (transmembrane channel like 5)
- IRS2 (insulin receptor substrate 2)
- RABL6 (RAB, member RAS oncogene family like 6)
- LNPEP (leucyl and cystinyl aminopeptidase)
- HBS1L (HBS1 like translational GTPase)
- THEMIS2 (thymocyte selection associated family member 2)
- SLITRK6 (SLIT and NTRK like family member 6)
- LRBA (LPS responsive beige-like anchor protein)
- MYC (MYC proto-oncogene, bHLH transcription factor)
- RBM6 (RNA binding motif protein 6)
- APC (APC regulator of Wnt signaling pathway)
- SCARF1 (scavenger receptor class F member 1)
- PDGFRB (platelet derived growth factor receptor beta)
- MAP1B (microtubule associated protein 1B)
- DBNL (drebrin like)
- SKAP2 (src kinase associated phosphoprotein 2)
- PDCD5 (programmed cell death 5)
- DYNC1LI2 (dynein cytoplasmic 1 light intermediate chain 2)
- SKAP1 (src kinase associated phosphoprotein 1)
- PTK2 (protein tyrosine kinase 2)
- LAT (linker for activation of T cells)
- LAX1 (lymphocyte transmembrane adaptor 1)
- POMGNT1 (protein O-linked mannose N-acetylglucosaminyltransferase 1 (beta 1,2-))
- EPB41L1 (erythrocyte membrane protein band 4.1 like 1)
- PAG1 (phosphoprotein membrane anchor with glycosphingolipid microdomains 1)
- CD6 (CD6 molecule)
- CDH2 (cadherin 2)
- LST1 (leukocyte specific transcript 1)
- MLEC (malectin)
- RAPGEF1 (Rap guanine nucleotide exchange factor 1)
- TANC2 (tetratricopeptide repeat, ankyrin repeat and coiled-coil containing 2)
- ZNF598 (zinc finger protein 598, E3 ubiquitin ligase)
- SHE (Src homology 2 domain containing E)
- CHD1 (chromodomain helicase DNA binding protein 1)
- NEDD9 (neural precursor cell expressed, developmentally down-regulated 9)
- ARAP1 (ArfGAP with RhoGAP domain, ankyrin repeat and PH domain 1)
- DPF2 (double PHD fingers 2)
- BLNK (B cell linker)
- ARAP3 (ArfGAP with RhoGAP domain, ankyrin repeat and PH domain 3)
- HCLS1 (hematopoietic cell-specific Lyn substrate 1)

Kinase: FAK (protein tyrosine kinase 2)
